GO term: positive regulation of leukocyte adhesion to vascular endothelial cell
Species: Homo sapiens
Database: Gene Ontology annotations
Description: Any process that activates or increases the frequency, rate or extent of leukocyte adhesion to vascular endothelial cell.
Identifier: GO:1904996
Synonyms: up regulation of leukocyte adhesion to vascular endothelial cell; up-regulation of leukocyte adhesion to vascular endothelial cell; upregulation of leukocyte adhesion to vascular endothelial cell
Parent terms: is a positive regulation of leukocyte cell-cell adhesion; is a regulation of leukocyte adhesion to vascular endothelial cell
Regulates: positively regulates leukocyte adhesion to vascular endothelial cell
Child terms with annotated genes: positive regulation of leukocyte tethering or rolling (10); positive regulation of leukocyte adhesion to arterial endothelial cell (5)
Aspect: biological process
Evidence codes: IDA direct assay; IEA electronic annotation; IMP mutant phenotype; ISS sequence or structural similarity

Genes annotated directly (13):
- IRAK1 (interleukin 1 receptor associated kinase 1): involved in, IMP (occurs in brain microvascular endothelial cell; part of cellular response to cytokine stimulus) PMID:25515214
- FUT7 (fucosyltransferase 7): involved in, IMP PMID:29138114
- NFAT5 (nuclear factor of activated T cells 5): involved in, IMP (occurs in brain microvascular endothelial cell; part of cellular response to cytokine stimulus) PMID:25515214
- MIR21 (microRNA 21): involved in, IMP (part of response to laminar fluid shear stress) PMID:21636785
- ITGB2 (integrin subunit beta 2): involved in, ISS
- RELA (RELA proto-oncogene, NF-kB subunit): involved in, IMP (occurs in brain microvascular endothelial cell; part of cellular response to cytokine stimulus) PMID:25515214
- ETS1 (ETS proto-oncogene 1, transcription factor): involved in, IMP PMID:21310411
- MIR92A1 (microRNA 92a-1): involved in, IMP (part of cellular response to tumor necrosis factor; happens during fluid transport; occurs in blood vessel) PMID:23897866; IDA (part of vascular endothelial cell response to fluid shear stress; part of cellular response to low-density lipoprotein particle stimulus) PMID:24255059
- MDK (midkine): involved in, ISS; IEA
- IL6 (interleukin 6): acts upstream of or within, IDA (occurs in monocyte; occurs in endothelial cell of umbilical vein) PMID:30670152
- TRAF6 (TNF receptor associated factor 6): involved in, IMP (occurs in brain microvascular endothelial cell; part of cellular response to cytokine stimulus) PMID:25515214
- RHOA (ras homolog family member A): involved in, IMP (occurs in brain microvascular endothelial cell; part of cellular response to cytokine stimulus) PMID:25515214
- TNF (tumor necrosis factor): involved in, IDA (occurs in endothelial cell of umbilical vein) PMID:26371161

Further genes annotated to more specific terms (12):
ST3GAL4, ITGA4, SELE, FUT4, CHST2, GCNT1, ALOX5, CHST4, EFNB2, SELP, EPHA4, ELANE
